Organism: Xenopus tropicalis
Source: Gene Ontology annotations
Aspect: biological process
Evidence codes: IBA biological aspect of ancestor; IEA electronic annotation

Genes annotated directly (1):
- frrs1l (ferric-chelate reductase 1-like): acts upstream of or within, IEA | involved in, IBA

GO term: regulation of glutamate receptor signaling pathway
Any process that modulates the frequency, rate or extent of glutamate receptor signaling pathway.
Identifier: GO:1900449
Synonyms: regulation of glutamate signaling pathway; regulation of glutamate signalling pathway
Parent terms: is a regulation of signal transduction
Regulates: regulates glutamate receptor signaling pathway
